Synechocystis sp. PCC 6803 substr. GT-S: curated Gene Ontology annotations
Source: UniProt-GOA
Evidence codes: EXP inferred from experiment

deaminated glutathione amidase activity (molecular function, GO:0110050)
- nit1 (Deaminated glutathione amidase): enables, EXP PMID:28373563
